Organism: Mus musculus
Source: miEAA, GO Annotations indirect mature

microRNAs (4):
- mmu-miR-669m-3p
- mmu-miR-467f
- mmu-miR-466n-3p
- mmu-miR-466f-3p

microRNA set: type I activin receptor binding (GO:0070698)
